Organism: Macaca mulatta
Source: Gene Ontology annotations
Aspect: cellular component
Evidence codes: IEA electronic annotation

Genes annotated directly (2):
- CCS: part of, IEA
- SOD1: part of, IEA

GO term: superoxide dismutase copper chaperone complex
A protein complex which is capable of superoxide dismutase copper chaperone activity.
Identifier: GO:1902694
Parent terms: is a metallochaperone complex
